Gene list: DG(22:0/0:0/18:1n9)
Species: Homo sapiens
Database: Harmonizome dataset HMDB Metabolites of Enzymes
Link: http://www.hmdb.ca/metabolites/HMDB56092
Set type: metabolite
Association: protein-metabolite associations by manual literature curation
Measurement: association by literature curation

Genes (108):
LIPF, ROCK1, DEF8, AGK, RASGRP4, GMIP, STAC3, LIPE, BRAF, PLEKHM1, CIT, PNLIPRP1, PLCZ1, MYO9B, DGAT2, PLCD3, TRPC3, SGMS2, PLCB2, CDC42BPG, PLCB3, UNC13B, TNS2, UNC13A, AKAP13,
PLEKHM3, MOGAT3, DGAT2L6, RASSF1, PLPP3, PCYT1A, PLCB1, PRKD1, ROCK2, PLCG1, PRKD2, PRKCE, DGKQ, DGKD, PNLIPRP3, PLCE1, RASGRP2, RAPGEF2, CDS1, PRKD3, CHPT1, MOGAT2, PRKCQ, KSR2, DGKG,
SGMS1, PRKCH, ARHGEF28, KSR1, GAL3ST1, CDC42BPA, VAV2, PNPLA4, PLCD1, SLC27A1, PRKCB, VAV3, CEL, TRPC7, PLPP2, PNLIP, MOGAT1, CDIPT, DGAT1, CDC42BPB, TRPC6, AWAT1, DGKK, RASGRP1, DGKB,
UNC13C, RAF1, PITPNM1, PLCH2, PRKCZ, PNPLA3, PNPLA2, AWAT2, PLCB4, DGKI, ARHGAP29, ARHGEF2, DGKA, LIPC, PLCD4, DAGLB, PRKCA, ARAF, PLPP1, ARHGAP45, PNLIPRP2, DAGLA, PRKCG, DGKE, LPL,
PLCG2, PLCH1, PRKCI, LIPG, PRKCD, PGS1, CDS2, DGKH
